Aicardi-Goutieres syndrome 3
Rattus norvegicus, Rat Genome Database disease ontology annotations

A Aicardi-Goutieres syndrome characterized by onset of encephalopathy in the first year of life following normal early development and that has material basis in homozygous mutation in the gene encoding subunit C of ribonuclease H2, RNASEH2C, on chromosome 11q13.1.

Identifier: DOID:0061357
Synonyms: AGS3; RNASEH2C-related condition
Parent terms: is a Aicardi-Goutieres syndrome; is a autosomal recessive disease
Evidence codes: ISO sequence orthology

Genes annotated directly (1):
- Rnaseh2c (ribonuclease H2, subunit C): ISO from CTD; ISO from OMIM; ISO from ClinVar PMID:16199547
